Organism: Danio rerio
Source: ZFIN single-gene phenotypes, by affected structure or process
Aspect: zebrafish anatomy

Genes whose perturbation gives this phenotype (2):
- nkx3-2 (NK3 homeobox 2): (mislocalised posteriorly) nkx3-2<ua5011/ua5011> (AB) ZDB-PUB-200613-5; (mislocalised posteriorly) nkx3-2<el802/el802> ZDB-PUB-200613-5
- tfap2a (transcription factor AP-2 alpha): (lateral side increased distribution) tfap2a<ts213/ts213>; y1Tg (AB) ZDB-PUB-231209-3

Phenotype: naris
External openings to the nasal cavity.
Identifier: ZFA:0000550
Synonyms: nares; nostril
Parent terms: is a anatomical entity; is a surface structure; part of peripheral olfactory organ; part of head
